# NEUROD4 (neuronal differentiation 4)

Organism: Homo sapiens
Source: ChEA3 tissue library, liver
Content: genes co-expressed with the factor in samples of this tissue

Co-expressed genes (300):
OR2AD1P RPA2P1 RP11-633G11.1 RP4-560B9.5 RP11-90K18.1 KRTAP13-1 RP11-483E23.9 PGBD4P4 RP11-358N4.5 PRR20A PRR20B PRR20D PRR20E BECN1P2 OR5D16 MTCYBP17 OR4A19P RP11-154D9.1 RP11-317O24.3 RP11-468N14.12 OR4F15 MYCLP2 OR10R1P DEFB104B OR5M13P
AC091813.2 RP11-436P7.2 AC062022.1 AE000660.21 CH17-223I5.1 MTND1P31 OR2J2 FMO11P PRR20C OR5T3 UBDP1 OR51D1 AC144838.2 XXBAC-BPG13B8.11 RP11-566F5.2 RP11-89M20.1 VN1R4 IGLV3-7 GS1-115M3.4 OR4G1P RP5-905H7.6 DUX4L18 OR5M1 HSFY1P1 RP11-61D1.3
RABEPKP1 RP11-140I16.2 IGKV3OR2-5 ZNF705G BX072566.1 RP11-317P15.6 AGGF1P4 RP11-32B5.5 OR8J2 PHB1P17 OR6K5P HCFC2P1 GRXCR1 OR2B3 SPATA31E2P UBQLN1P1 RP11-111A24.1 XXYAC-YR12DB5.1 OR10T2 RP4-551E13.2 OR10G5P RP11-510P12.1 RP11-118M12.1 SLC17A6 RESP18
OR4A9P GARIN3 PHB2P1 OR4A15 OR5AP1P OR10U1P OR4K17 GS1-466O4.5 MTND6P14 OR5W1P SLC20A1P1 IGHVII-49-1 RP1-215K18.4 SERPINA15P PPP1R26P4 IGHV3-57 RP11-232D9.4 PGBD4P5 OPN1MW RP11-638D14.1 MAGEA13P ZNF72BP SUN5 DEFA11P RP4-552O12.1
ZNF519P3 RBM22P1 RBPJP7 NOBOX UBFD1P1 REXO1L6P OR5L1 OR14C36 BRD7P6 GS1-54N10.1 OR8K5 POLR3KP1 RP11-191H23.1 OR5D17P KRTAP4-2 DDX18P6 CST13P CTD-3233P19.7 MTCYBP8 RP11-684B20.1 FAM47B RP11-432M8.5 FRG2DP KRTAP24-1 RP11-651H2.1
RP11-50O21.1 GNG10P1 OR8G1 OR5AQ1P DUX4L26 TMCO5A DUXAP3 ACTR3BP5 RP4-736I12.1 OR4A4P IRX1P1 DUX4L45 FAM90A6P OR10C1 RP11-291O7.1 OR51S1 DUX4L17 AC171558.1 RP11-379K17.2 OR4H6P RP11-1396O13.13 CPXCR1 MTHFD2P4 RP11-111A24.2 RPL32P35
IFNA10 RP5-925F19.1 RP11-19H6.1 RP11-1324A7.2 OR9G4 RP11-378I6.3 LRRC30 LPCAT2BP CT476828.21 CT476828.5 RP4-753D5.3 DUX4L19 AC079355.1 RP11-1E11.2 OR1E1 RP11-205M3.1 RP11-267C16.2 AC073464.6 RP11-659P15.2 RP11-326L9.2 PABPC1P8 IFNA7 OR2T1 OR11J2P RP11-1109M24.15
OR4T1P CH507-254M2.6 CH507-9B2.2 RP11-497J7.4 RP11-572H4.1 KRT33A OR51A2 HMGB3P26 RP11-589F4.2 ZYG11AP1 FOXN3P1 OR51A7 ROCK1P1 GAPDHP50 RP11-432M8.14 OR4C16 RP11-287F9.1 RP11-321E2.2 EIF5P2 OR11K1P OR4K4P ABHD17AP7 ELL2P3 RP11-736K12.1 DUX4L34
RP11-192I24.1 AC017019.1 OR7K1P HMGB3P19 RP11-856M7.8 RP11-215I16.1 RP11-26C10.1 BSNDP1 USP17L22 RP6-204F4.2 CTD-2022H16.1 RP5-937E21.1 RCBTB2P1 RP11-265D19.7 ALDH7A1P3 OR10J2P CTA-369K23.1 AC009091.1 OR11H5P OR4A43P RPSAP68 CT476828.20 AC103563.6 OR2Q1P FXYD6P3
MTCYBP31 RP11-249L12.1 AP006294.2 DPP3P1 OR6K2 RP11-419L9.1 RP11-157E21.2 RP11-107P7.6 MTND2P25 KIF2B KRTAP4-8 ADGRG4 RP11-574M7.1 OR5AL1 CH17-60O17.6 RP11-395E19.4 RAC1P1 DDX6P1 AC104698.2 RP11-561N12.8 GLUD1P9 MTND4P3 RPS7P9 HNRNPH3P1 KRTAP3-3
OR5BE1P CTD-2355J17.2 CTD-2501O3.2 FTLP18 OR7C2 RP11-166J5.1 OR5H4P OR8L1P RP11-693I21.1 RP11-136B18.1 AC005626.3 MED28P4 OR8J3 RP11-414H17.2 DEFB104A RP11-272G22.1 RP6-14C6.3 ZNF804B SPAG11A EXOSC3P2 RP11-157E21.3 GAPDHP26 OSBPL9P5 OR52J2P RP11-323C15.1
OR4D1 RP11-182E14.1 OR5BN1P RP11-344A7.1 OR2AH1P RP11-294C11.1 AC091069.1 OR5T1 AC009299.4 AP000949.1 MTCO2P24 RP11-812E19.12 TIMM9P3 RPSAP34 KCTD9P3 MTCO1P52 RP1-276J11.2 OR1D2 OR2P1P MTND1P20 ATP2B3 OR52L1 OR9M1P RP11-420O16.2 RP11-983G14.5
